Organism: Homo sapiens
Source: miEAA, miRWalk GO mature

microRNAs (142):
hsa-miR-34c-5p, hsa-let-7f-5p, hsa-miR-222-3p, hsa-miR-520b-3p, hsa-miR-196a-5p, hsa-miR-204-5p, hsa-miR-138-5p, hsa-miR-19b-3p, hsa-miR-342-5p, hsa-miR-196b-5p, hsa-miR-337-3p, hsa-miR-27b-3p, hsa-miR-19a-3p, hsa-miR-16-5p, hsa-miR-301a-3p, hsa-miR-200c-3p, hsa-miR-10a-5p, hsa-miR-338-3p, hsa-miR-125a-5p, hsa-miR-143-3p, hsa-miR-505-3p, hsa-miR-34a-5p, hsa-miR-224-5p, hsa-miR-148a-3p, hsa-miR-124-3p,
hsa-miR-20b-5p, hsa-miR-98-5p, hsa-miR-221-3p, hsa-miR-503-5p, hsa-let-7e-5p, hsa-miR-150-5p, hsa-miR-183-5p, hsa-miR-122-5p, hsa-miR-320a-3p, hsa-miR-200b-3p, hsa-miR-206, hsa-miR-34b-3p, hsa-miR-181c-5p, hsa-miR-302b-3p, hsa-miR-146a-5p, hsa-miR-423-3p, hsa-miR-181b-5p, hsa-miR-29c-3p, hsa-let-7b-5p, hsa-miR-372-3p, hsa-miR-630, hsa-miR-140-5p, hsa-miR-181d-5p, hsa-miR-103a-3p, hsa-miR-31-5p,
hsa-let-7d, hsa-miR-185-5p, hsa-miR-615-3p, hsa-miR-342-3p, hsa-miR-425-5p, hsa-miR-451a, hsa-miR-378a-5p, hsa-miR-29b-3p, hsa-miR-135b-5p, hsa-miR-17-3p, hsa-miR-182-5p, hsa-let-7d-5p, hsa-miR-1260b, hsa-miR-181a-5p, hsa-miR-16-1-3p, hsa-miR-335-5p, hsa-miR-30b-5p, hsa-miR-20a-5p, hsa-miR-375-3p, hsa-miR-191-5p, hsa-miR-877-5p, hsa-miR-590-3p, hsa-miR-484, hsa-miR-23b-3p, hsa-miR-877-3p,
hsa-miR-21-5p, hsa-miR-1256, hsa-miR-93-3p, hsa-miR-25-3p, hsa-miR-92a-1-5p, hsa-miR-302a-3p, hsa-let-7i-5p, hsa-miR-130b-5p, hsa-miR-429, hsa-miR-136-5p, hsa-miR-424-5p, hsa-let-7g-5p, hsa-miR-193b-3p, hsa-miR-449a, hsa-miR-149-5p, hsa-miR-192-5p, hsa-miR-17-5p, hsa-miR-24-2-5p, hsa-miR-663a, hsa-let-7a-5p, hsa-miR-106b-5p, hsa-miR-125b-5p, hsa-miR-374b-5p, hsa-miR-92a-3p, hsa-miR-223-3p,
hsa-miR-30c-5p, hsa-miR-24-3p, hsa-miR-324-3p, hsa-miR-215-5p, hsa-miR-744-5p, hsa-miR-455-3p, hsa-miR-153-3p, hsa-miR-30a-3p, hsa-miR-197-3p, hsa-let-7i, hsa-miR-194-5p, hsa-miR-26b-5p, hsa-miR-374a-5p, hsa-let-7b, hsa-miR-96-5p, hsa-miR-1229-3p, hsa-miR-107, hsa-miR-15b-5p, hsa-miR-151a-3p, hsa-miR-155-5p, hsa-miR-302d-3p, hsa-miR-29a-3p, hsa-miR-302c-3p, hsa-miR-423-5p, hsa-miR-34b-5p,
hsa-miR-9-5p, hsa-miR-128-3p, hsa-miR-132-3p, hsa-miR-378a-3p, hsa-miR-377-3p, hsa-miR-15a-5p, hsa-miR-671-5p, hsa-miR-1-3p, hsa-miR-296-5p, hsa-miR-365a-3p, hsa-miR-93-5p, hsa-miR-7-5p, hsa-miR-92b-3p, hsa-miR-195-5p, hsa-miR-1301-3p, hsa-miR-26a-5p, hsa-miR-19b-1-5p

microRNA set: GO0045471 response to ethanol
